Organism: Danio rerio
Source: Alliance of Genome Resources disease annotations
Evidence codes: IEA electronic annotation

Associated genes (1):
- fgf23 (fibroblast growth factor 23): implicated via orthology, IEA based on FGF23 (Hsa), Fgf23 (Mmu)

Disease: autosomal dominant hypophosphatemic rickets
A rickets characterized by low levels of serum phosphate and elevated levels of ALP and phosphaturia and that has material basis in autosomal dominant inheritance.
Identifier: DOID:0050948
Synonyms: ADHR; autosomal dominant hypophosphatemia; hypophosphatemic rickets, dominant; vitamin D-resistant rickets, autosomal dominant
Parent terms: is a autosomal dominant disease; is a Familial Hypophosphatemic Rickets
